# Kdm4a

Organism: Mus musculus
Source: miEAA, TransmiR Transcription factors precursor

microRNAs (6):
mmu-mir-7658 mmu-mir-6236 mmu-mir-101c mmu-mir-598 mmu-mir-8109 mmu-mir-12194
